Organism: Homo sapiens
Source: DisGeNET, curated associations
Class: Pathologic Function

Associated genes (24):
- ADM (adrenomedullin): score 0.30; CTD; 1 papers
- ADORA2A (adenosine A2a receptor): score 0.30; CTD; 1 papers
- ADORA2B (adenosine A2b receptor): score 0.30; CTD; 1 papers
- ANGPT1 (angiopoietin 1): score 0.30; CTD; 1 papers
- CASP3 (caspase 3): score 0.30; CTD; 1 papers
- CSF3 (colony stimulating factor 3): score 0.30; CTD; 1 papers
- HMGB1 (high mobility group box 1): score 0.30; CTD; 2 papers
- IFNA2 (interferon alpha 2): score 0.30; CTD; 1 papers
- IFNG (interferon gamma): score 0.30; CTD; 1 papers
- CXCR2 (C-X-C motif chemokine receptor 2): score 0.30; CTD; 1 papers
- IL10 (interleukin 10): score 0.30; CTD; 1 papers
- LBP (lipopolysaccharide binding protein): score 0.30; CTD; 1 papers
- LTA (lymphotoxin alpha): score 0.30; CTD; 1 papers
- MIF (macrophage migration inhibitory factor): score 0.30; CTD; 1 papers
- MMP9 (matrix metallopeptidase 9): score 0.30; CTD; 1 papers
- NOS2 (nitric oxide synthase 2): score 0.30; CTD; 2 papers
- NOS3 (nitric oxide synthase 3): score 0.30; CTD; 1 papers
- MAPK1 (mitogen-activated protein kinase 1): score 0.30; CTD; 1 papers
- MAPK3 (mitogen-activated protein kinase 3): score 0.30; CTD; 1 papers
- PROC (protein C, inactivator of coagulation factors Va and VIIIa): score 0.30; CTD; 2 papers
- TGFB1 (transforming growth factor beta 1): score 0.30; CTD; 1 papers
- TGFBI (transforming growth factor beta induced): score 0.30; CTD; 1 papers
- TLR4 (toll like receptor 4): score 0.30; CTD; 1 papers
- TNF (tumor necrosis factor): score 0.30; CTD; 3 papers

Disease: Pyemia
UMLS: C0034189
